Organism: Homo sapiens
Source: miEAA, GO Annotations indirect mature

microRNAs (30):
hsa-miR-548ar-3p hsa-miR-548av-3p hsa-miR-8485 hsa-miR-330-3p hsa-miR-329-3p hsa-miR-362-3p hsa-miR-603 hsa-miR-495-3p hsa-miR-548a-3p hsa-miR-7-1-3p hsa-miR-548az-3p hsa-miR-23a-3p hsa-miR-552-5p hsa-miR-518a-5p hsa-miR-302c-5p hsa-miR-548f-3p hsa-miR-3941 hsa-miR-5688 hsa-miR-7-2-3p hsa-miR-548o-3p hsa-miR-1323 hsa-miR-23c hsa-miR-23b-3p hsa-miR-6817-3p hsa-miR-7-5p
hsa-miR-527 hsa-miR-130a-5p hsa-miR-6835-3p hsa-miR-26b-3p hsa-miR-548e-3p

microRNA set: cardiolipin synthase activity (GO:0008808)
